EMSLR (E2F1 mRNA stabilizing lncRNA)
Homo sapiens, LncTarD

Positively regulated targets (3):
- RALY (RALY heterogeneous nuclear ribonucleoprotein): Cancer, tumorigenesis(+);cell cycle(+); PMID 31262817
- WTAP (WT1 associated protein): Esophageal cancer, ceRNA(miR-758-3p), chemoresistance(+); PMID 34081626
- E2F1 (E2F transcription factor 1): Cancer, tumorigenesis(+);cell cycle(+); PMID 31262817
